Organism: Sus scrofa
Source: Gene Ontology annotations
Aspect: biological process
Evidence codes: IEA electronic annotation

Genes annotated directly (1):
- CXCL12: involved in, IEA

Further genes annotated to more specific terms (3):
CXCR4 WBP1L ENTREP1

GO term: chemokine (C-X-C motif) ligand 12 signaling pathway
The series of molecular signals initiated by the binding of the chemokine CXCL12 to its receptor on the surface of a target cell, and ending with the regulation of a downstream cellular process, e.g. transcription.
Identifier: GO:0038146
Synonyms: CXCL12 signaling pathway; SDF1 signaling pathway; stromal cell-derived factor-1 signaling pathway
Parent terms: is a chemokine-mediated signaling pathway
Child terms with annotated genes: CXCL12-activated CXCR4 signaling pathway (4)
